Organism: Schizosaccharomyces pombe
Source: Gene Ontology annotations
Aspect: biological process
Evidence codes: IBA biological aspect of ancestor; IC inferred by curator; IDA direct assay; IEA electronic annotation; IMP mutant phenotype

Genes annotated directly (17):
- cdc1 (DNA-directed DNA polymerase delta subunit Cdc1): involved in, IDA PMID:10748208
- cdc20 (DNA polymerase epsilon catalytic subunit Cdc20): involved in, IMP PMID:22718908
- cdc27 (DNA polymerase delta subunit Cdc27): involved in, IDA PMID:10748208
- cdc6 (DNA-directed DNA polymerase delta Cdc6): involved in, IDA PMID:10748208
- cdm1 (DNA polymerase delta subunit Cdm1): involved in, IDA PMID:10748208
- dpb2 (DNA polymerase epsilon catalytic subunit B Dpb2): involved in, IC PMID:22718908
- dpb3 (DNA polymerase epsilon Dpb3): involved in, IC PMID:22718908
- dpb4 (DNA polymerase epsilon subunit Dpb4): involved in, IC PMID:22718908
- mgs1 (DNA replication ATPase): involved in, IEA
- pcn1 (DNA polymerase delta processivity factor): involved in, IDA PMID:10748208
- pfh1 (DNA repair and recombination protein): involved in, IMP PMID:22426534
- psf1 (GINS complex subunit Psf1): involved in, IMP (happens during mitotic S phase) PMID:19109429; IBA
- rfc1 (DNA replication factor C complex subunit Rfc1): involved in, IDA PMID:10748208; IEA
- rfc2 (DNA replication factor C complex subunit Rfc2): involved in, IDA PMID:10748208; IEA
- rfc3 (DNA replication factor C complex subunit Rfc3): involved in, IDA PMID:10748208; IEA
- rfc4 (DNA replication factor C complex subunit Rfc4): involved in, IDA PMID:10748208; IEA
- rfc5 (DNA replication factor C complex subunit Rfc5): involved in, IDA PMID:10748208; IEA

Further genes annotated to more specific terms (1):
SPOM_SPCC737.07C

GO term: DNA strand elongation involved in mitotic DNA replication
Any DNA strand elongation involved in mitotic cell cycle DNA replication.
Identifier: GO:1902983
Synonyms: DNA strand elongation involved in mitotic cell cycle DNA replication
Parent terms: is a DNA strand elongation involved in nuclear cell cycle DNA replication; is a mitotic cell cycle process; part of mitotic DNA replication
Child terms with annotated genes: mitotic DNA replication lagging strand elongation (6); mitotic DNA replication leading strand elongation (8)
